Pathway: insulin signaling pathway
Species: Rattus norvegicus
Database: Rat Genome Database Pathway Ontology annotations
Description: Insulin, the peptide hormone secreted by pancreatic beta cells, plays essential roles in glucose and energy homeostasis. Insulin signaling activates two main intracellular pathways to regulate carbohydrate and fat metabolism and to prompt glucose absorption in insulin sensitive tissues such as skeletal muscle and adipocytes. Deregulation of the pathway has been associated with a number of conditions, primarily diabetes.
Identifier: PW:0000143
Parent terms: is a peptide and protein hormone signaling pathway; part of energy homeostasis pathway; part of glucose homeostasis pathway
Child terms with annotated genes: altered insulin signaling pathway (2)
Evidence codes: IDA direct assay; IEA electronic annotation; IEP expression pattern; IMP mutant phenotype; ISO sequence orthology

Genes annotated directly (32):
- Ptpn1 (protein tyrosine phosphatase, non-receptor type 1): IDA PMID:7711057; IMP PMID:12850498; IEA from KEGG; 2 more
- Prkcq (protein kinase C, theta): ISO PMID:17347799
- Socs6 (suppressor of cytokine signaling 6): ISO PMID:17010638
- Sh2b2 (SH2B adaptor protein 2): IEA from KEGG; ISO from PID; ISO PMID:17347799
- Irs2 (insulin receptor substrate 2): IDA PMID:12891559; IMP PMID:12850498; IEA from KEGG; 2 more
- Ins2 (insulin 2): IEA from KEGG; ISO from PID; ISO from SMPDB; 1 more
- Akt1 (AKT serine/threonine kinase 1): IEA from KEGG; ISO from PID; ISO from SMPDB
- Grb10 (growth factor receptor bound protein 10): ISO from PID; ISO PMID:17347799
- Grb2 (growth factor receptor bound protein 2): IDA PMID:12891559; IEA from KEGG; ISO from PID; 1 more
- Enpp1 (ectonucleotide pyrophosphatase/phosphodiesterase 1): ISO PMID:17347799
- Pik3r1 (phosphoinositide-3-kinase regulatory subunit 1): IDA PMID:12891559; IEA from KEGG; ISO from PID
- Sos2 (SOS Ras/Rho guanine nucleotide exchange factor 2): IDA PMID:12891559; IEA from KEGG
- Irs4 (insulin receptor substrate 4): IEA from KEGG; ISO PMID:23055040
- Sos1 (SOS Ras/Rac guanine nucleotide exchange factor 1): IDA PMID:12891559; IEA from KEGG; ISO from PID; 1 more
- Prkca (protein kinase C, alpha): ISO PMID:17347799
- Pik3r6 (phosphoinositide-3-kinase, regulatory subunit 6): ISO from SMPDB
- Hras (HRas proto-oncogene, GTPase): IEA from KEGG; ISO from PID; ISO from SMPDB
- Grb14 (growth factor receptor bound protein 14): IDA PMID:9748281; ISO from PID; ISO PMID:17347799
- Insr (insulin receptor): IDA PMID:12891559; IEP PMID:29896241; IMP PMID:12850498; 4 more
- Prkcb (protein kinase C, beta): ISO PMID:17347799
- Socs1 (suppressor of cytokine signaling 1): IEA from KEGG; ISO PMID:17010638
- Irs3 (insulin receptor substrate 3): IDA PMID:16445997; IEA from KEGG; ISO PMID:23055040
- Irs1 (insulin receptor substrate 1): IDA PMID:16445997; IMP PMID:12850498; IEA from KEGG; 3 more
- Ptprf (protein tyrosine phosphatase, receptor type, F): IDA PMID:7711057; IEA from KEGG; ISO PMID:17347799
- Ins1 (insulin 1): IEA from KEGG; ISO PMID:17347799
- Socs7 (suppressor of cytokine signaling 7): ISO PMID:17010638
- Prkcg (protein kinase C, gamma): ISO PMID:17347799
- Shc1 (SHC adaptor protein 1): IEA from KEGG; ISO from PID; ISO from SMPDB; 1 more
- Ptpn11 (protein tyrosine phosphatase, non-receptor type 11): IDA PMID:12891559; IDA PMID:7711057; ISO from PID
- Pdpk1 (3-phosphoinositide dependent protein kinase-1): IEA from KEGG; ISO from PID; ISO from SMPDB
- Socs3 (suppressor of cytokine signaling 3): IEA from KEGG; ISO PMID:17010638
- Pik3cg (phosphatidylinositol-4,5-bisphosphate 3-kinase, catalytic subunit gamma): ISO from SMPDB

Genes annotated directly: IEA from KEGG (94):
- Acaca (acetyl-CoA carboxylase alpha)
- Acacb (acetyl-CoA carboxylase beta)
- Akt3 (AKT serine/threonine kinase 3)
- Bad (BCL2-associated agonist of cell death)
- Braf (B-Raf proto-oncogene, serine/threonine kinase)
- Calm1 (calmodulin 1)
- Calm2 (calmodulin 2)
- Calm3 (calmodulin 3)
- Calml3 (calmodulin-like 3)
- Calml5 (calmodulin-like 5)
- Cblb (Cbl proto-oncogene B)
- Cblc (Cbl proto-oncogene C)
- Crk (CRK proto-oncogene, adaptor protein)
- Crkl (CRK like proto-oncogene, adaptor protein)
- Eif4e (eukaryotic translation initiation factor 4E)
- Eif4e2 (eukaryotic translation initiation factor 4E family member 2)
- Elk1 (ETS transcription factor ELK1)
- Fasn (fatty acid synthase)
- Fbp1 (fructose-bisphosphatase 1)
- Fbp2 (fructose-bisphosphatase 2)
- Flot1 (flotillin 1)
- Flot2 (flotillin 2)
- Foxo1 (forkhead box O1)
- G6pc1 (glucose-6-phosphatase catalytic subunit 1)
- Gck (glucokinase)
- Gsk3b (glycogen synthase kinase 3 beta)
- Gys1 (glycogen synthase 1)
- Gys2 (glycogen synthase 2)
- Hk1 (hexokinase 1)
- Hk2 (hexokinase 2)
- Hk3 (hexokinase 3)
- Ikbkb (inhibitor of nuclear factor kappa B kinase subunit beta)
- Kras (KRAS proto-oncogene, GTPase)
- Lipe (lipase E, hormone sensitive type)
- Mapk10 (mitogen activated protein kinase 10)
- Mapk3 (mitogen activated protein kinase 3)
- Mapk8 (mitogen-activated protein kinase 8)
- Mapk9 (mitogen-activated protein kinase 9)
- Mknk1 (MAPK interacting serine/threonine kinase 1)
- Mknk2 (MAPK interacting serine/threonine kinase 2)
- Mtor (mechanistic target of rapamycin kinase)
- Nras (NRAS proto-oncogene, GTPase)
- Pck1 (phosphoenolpyruvate carboxykinase 1)
- Pck2 (phosphoenolpyruvate carboxykinase 2 (mitochondrial))
- Pde3a (phosphodiesterase 3A)
- Pde3b (phosphodiesterase 3B)
- Phka1 (phosphorylase kinase regulatory subunit alpha 1)
- Phka2 (phosphorylase kinase regulatory subunit alpha 2)
- Phkb (phosphorylase kinase regulatory subunit beta)
- Phkg1 (phosphorylase kinase catalytic subunit gamma 1)
- Phkg2 (phosphorylase kinase catalytic subunit gamma 2)
- Pik3cb (phosphatidylinositol-4,5-bisphosphate 3-kinase, catalytic subunit beta)
- Pik3cd (phosphatidylinositol-4,5-bisphosphate 3-kinase, catalytic subunit delta)
- Pik3r2 (phosphoinositide-3-kinase regulatory subunit 2)
- Pik3r3 (phosphoinositide-3-kinase regulatory subunit 3)
- Pik3r5 (phosphoinositide-3-kinase, regulatory subunit 5)
- Pklr (pyruvate kinase L/R)
- Ppargc1a (PPARG coactivator 1 alpha)
- Ppp1ca (protein phosphatase 1 catalytic subunit alpha)
- Ppp1cb (protein phosphatase 1 catalytic subunit beta)
- Ppp1cc (protein phosphatase 1 catalytic subunit gamma)
- Ppp1r3a (protein phosphatase 1, regulatory subunit 3A)
- Ppp1r3b (protein phosphatase 1, regulatory subunit 3B)
- Ppp1r3c (protein phosphatase 1, regulatory subunit 3C)
- Ppp1r3d (protein phosphatase 1, regulatory subunit 3D)
- Prkaa1 (protein kinase AMP-activated catalytic subunit alpha 1)
- Prkaa2 (protein kinase AMP-activated catalytic subunit alpha 2)
- Prkab1 (protein kinase AMP-activated non-catalytic subunit beta 1)
- Prkab2 (protein kinase AMP-activated non-catalytic subunit beta 2)
- Prkaca (protein kinase cAMP-activated catalytic subunit alpha)
- Prkacb (protein kinase cAMP-activated catalytic subunit beta)
- Prkag1 (protein kinase AMP-activated non-catalytic subunit gamma 1)
- Prkag2 (protein kinase AMP-activated non-catalytic subunit gamma 2)
- Prkag3 (protein kinase AMP-activated non-catalytic subunit gamma 3)
- Prkar1a (protein kinase cAMP-dependent type I regulatory subunit alpha)
- Prkar2a (protein kinase cAMP-dependent type II regulatory subunit alpha)
- Prkar2b (protein kinase cAMP-dependent type II regulatory subunit beta)
- Prkx (protein kinase cAMP-dependent X-linked catalytic subunit)
- Pygb (glycogen phosphorylase B)
- Pygl (glycogen phosphorylase L)
- Pygm (glycogen phosphorylase, muscle associated)
- Rapgef1 (Rap guanine nucleotide exchange factor 1)
- Rheb (Ras homolog, mTORC1 binding)
- Rps6 (ribosomal protein S6)
- Rps6kb2 (ribosomal protein S6 kinase B2)
- Rptor (regulatory associated protein of MTOR, complex 1)
- Shc2 (SHC adaptor protein 2)
- Shc3 (SHC adaptor protein 3)
- Shc4 (SHC adaptor protein 4)
- Socs2 (suppressor of cytokine signaling 2)
- Socs4 (suppressor of cytokine signaling 4)
- Srebf1 (sterol regulatory element binding transcription factor 1)
- Tsc1 (TSC complex subunit 1)
- Tsc2 (TSC complex subunit 2)

Genes annotated directly: IEA from KEGG; ISO from PID (12):
- Pik3ca (phosphatidylinositol-4,5-bisphosphate 3-kinase, catalytic subunit alpha)
- Sorbs1 (sorbin and SH3 domain containing 1)
- Exoc7 (exocyst complex component 7)
- Rhoq (ras homolog family member Q)
- Prkcz (protein kinase C, zeta)
- Prkci (protein kinase C, iota)
- Eif4ebp1 (eukaryotic translation initiation factor 4E binding protein 1)
- Cbl (Cbl proto-oncogene)
- Inpp5d (inositol polyphosphate-5-phosphatase D)
- Rps6kb1 (ribosomal protein S6 kinase B1)
- Akt2 (AKT serine/threonine kinase 2)
- Trip10 (thyroid hormone receptor interactor 10)

Genes annotated directly: IEA from KEGG; ISO from SMPDB (5):
- Map2k1 (mitogen activated protein kinase kinase 1)
- Map2k2 (mitogen activated protein kinase kinase 2)
- Mapk1 (mitogen activated protein kinase 1)
- Raf1 (Raf-1 proto-oncogene, serine/threonine kinase)
- Slc2a4 (solute carrier family 2 member 4)

Genes annotated directly: ISO from PID (16):
Cav1, Dok1, Exoc1, Exoc2, Exoc3, Exoc4, Exoc5, Exoc6, F2rl2, Foxo3, Nck1, Nck2, Pard6a, Ptpra, Rasa1, Sgk1
